# KEGG_ANTIGEN_PROCESSING_AND_PRESENTATION

Organism: Homo sapiens
Source: MSigDB 2026.2.Hs, KEGG legacy pathways

Antigen processing and presentation

Members (88):
- HSPA1L (heat shock protein family A (Hsp70) member 1 like)
- KIR3DL1 (killer cell immunoglobulin like receptor, three Ig domains and long cytoplasmic tail 1)
- IFNA13 (interferon alpha 13)
- IFNA21 (interferon alpha 21)
- PSME1 (proteasome activator subunit 1)
- LGMN (legumain)
- HLA-DOB (major histocompatibility complex, class II, DO beta)
- KIR2DS4 (killer cell immunoglobulin like receptor, two Ig domains and short cytoplasmic tail 4 (gene/pseudogene))
- B2M (beta-2-microglobulin)
- CIITA (class II major histocompatibility complex transactivator)
- NFYB (nuclear transcription factor Y subunit beta)
- KLRC3 (killer cell lectin like receptor C3)
- CALR (calreticulin)
- CREB1 (cAMP responsive element binding protein 1)
- PSME2 (proteasome activator subunit 2)
- CANX (calnexin)
- CTSL (cathepsin L)
- KIR3DL3 (killer cell immunoglobulin like receptor, three Ig domains and long cytoplasmic tail 3)
- PSME3 (proteasome activator subunit 3)
- HSPA8 (heat shock protein family A (Hsp70) member 8)
- RFXAP (regulatory factor X associated protein)
- IFI30 (IFI30 lysosomal thiol reductase)
- KLRC4 (killer cell lectin like receptor C4)
- HLA-G (major histocompatibility complex, class I, G)
- HLA-DRA (major histocompatibility complex, class II, DR alpha)
- IFNA14 (interferon alpha 14)
- HLA-F (major histocompatibility complex, class I, F)
- HSPA6 (heat shock protein family A (Hsp70) member 6)
- KIR2DS1 (killer cell immunoglobulin like receptor, two Ig domains and short cytoplasmic tail 1)
- KIR2DS5 (killer cell immunoglobulin like receptor, two Ig domains and short cytoplasmic tail 5)
- HLA-DOA (major histocompatibility complex, class II, DO alpha)
- HSPA1A (heat shock protein family A (Hsp70) member 1A)
- HSPA5 (heat shock protein family A (Hsp70) member 5)
- HSPA2 (heat shock protein family A (Hsp70) member 2)
- HSP90AA1 (heat shock protein 90 alpha family class A member 1)
- TAP1 (transporter 1, ATP binding cassette subfamily B member)
- CD8A (CD8 subunit alpha)
- HLA-DQA1 (major histocompatibility complex, class II, DQ alpha 1)
- KIR2DL5A (killer cell immunoglobulin like receptor, two Ig domains and long cytoplasmic tail 5A)
- HLA-DQA2 (major histocompatibility complex, class II, DQ alpha 2)
- HLA-DQB1 (major histocompatibility complex, class II, DQ beta 1)
- CD74 (CD74 molecule)
- HLA-B (major histocompatibility complex, class I, B)
- IFNA16 (interferon alpha 16)
- CD4 (CD4 molecule)
- HLA-DMA (major histocompatibility complex, class II, DM alpha)
- CD8B (CD8 subunit beta)
- HLA-DRB3 (major histocompatibility complex, class II, DR beta 3)
- HLA-A (major histocompatibility complex, class I, A)
- IFNA7 (interferon alpha 7)
- NFYC (nuclear transcription factor Y subunit gamma)
- NFYA (nuclear transcription factor Y subunit alpha)
- KLRD1 (killer cell lectin like receptor D1)
- TAPBP (TAP binding protein)
- HLA-DRB1 (major histocompatibility complex, class II, DR beta 1)
- PDIA3 (protein disulfide isomerase family A member 3)
- IFNA1 (interferon alpha 1)
- KIR2DS3 (killer cell immunoglobulin like receptor, two Ig domains and short cytoplasmic tail 3)
- HLA-DPA1 (major histocompatibility complex, class II, DP alpha 1)
- HLA-C (major histocompatibility complex, class I, C)
- IFNA5 (interferon alpha 5)
- CTSS (cathepsin S)
- IFNA8 (interferon alpha 8)
- KLRC2 (killer cell lectin like receptor C2)
- IFNA6 (interferon alpha 6)
- HSPA1B (heat shock protein family A (Hsp70) member 1B)
- IFNA10 (interferon alpha 10)
- LTA (lymphotoxin alpha)
- HSP90AB1 (heat shock protein 90 alpha family class B member 1)
- RFX5 (regulatory factor X5)
- KIR2DL2 (killer cell immunoglobulin like receptor, two Ig domains and long cytoplasmic tail 2)
- HLA-E (major histocompatibility complex, class I, E)
- TAP2 (transporter 2, ATP binding cassette subfamily B member)
- KIR2DL1 (killer cell immunoglobulin like receptor, two Ig domains and long cytoplasmic tail 1)
- IFNA17 (interferon alpha 17)
- HLA-DMB (major histocompatibility complex, class II, DM beta)
- KLRC1 (killer cell lectin like receptor C1)
- KIR2DL4 (killer cell immunoglobulin like receptor, two Ig domains and long cytoplasmic tail 4)
- KIR2DL3 (killer cell immunoglobulin like receptor, two Ig domains and long cytoplasmic tail 3)
- IFNA2 (interferon alpha 2)
- IFNA4 (interferon alpha 4)
- CTSB (cathepsin B)
- KIR3DL2 (killer cell immunoglobulin like receptor, three Ig domains and long cytoplasmic tail 2)
- HLA-DRB5 (major histocompatibility complex, class II, DR beta 5)
- RFXANK (regulatory factor X associated ankyrin containing protein)
- HSPA4 (heat shock protein family A (Hsp70) member 4)
- HLA-DPB1 (major histocompatibility complex, class II, DP beta 1)
- HLA-DRB4 (major histocompatibility complex, class II, DR beta 4)

Exact source: hsa04612
